Organism: Mus musculus
Source: Gene Ontology annotations
Aspect: biological process
Evidence codes: IDA direct assay; IEA electronic annotation; IMP mutant phenotype; ISO sequence orthology; ISS sequence or structural similarity

Genes annotated directly (9):
- Ift54 (intraflagellar transport 54): acts upstream of or within, IMP (negatively regulates defense response to virus) PMID:22079989 | involved in, IMP PMID:22079989; IEA; ISO
- Fgl2 (fibrinogen-like protein 2): acts upstream of or within, IMP PMID:29341118
- Itch (itchy, E3 ubiquitin protein ligase): involved in, IMP PMID:19881509; IEA; ISO
- Ilrun (inflammation and lipid regulator with UBA-like and NBR1-like domains): involved in, ISS; IEA; ISO
- Irgm1 (immunity-related GTPase family M member 1): involved in, IMP PMID:34467632; ISO
- Foxp3 (forkhead box P3): involved in, ISO; IEA
- Atg5 (autophagy related 5): involved in, IDA PMID:17709747; IEA; ISO
- Atg12 (autophagy related 12): involved in, IDA PMID:17709747; IEA; ISO
- Trim38 (tripartite motif-containing 38): acts upstream of or within, IMP PMID:22539786

Genes annotated directly: involved in, ISS; ISO (4):
C1qbp, Ppm1b, Pcbp2, Rnf26

Genes annotated directly: involved in, ISO (4):
- Htra1 (HtrA serine peptidase 1)
- Igtp (interferon gamma induced GTPase)
- Irgm2 (immunity-related GTPase family M member 2)
- Rnf26rt (ring finger protein 26, retrotransposed)

Complexes and other annotated entities (1):
- Atg5-Atg12 complex: involved in, IDA PMID:17709747

Further genes annotated to more specific terms (3):
- Nt5c2 (5'-nucleotidase, cytosolic II)
- Tarbp2 (TARBP2, RISC loading complex RNA binding subunit)
- Mul1 (mitochondrial ubiquitin ligase activator of NFKB 1)

GO term: negative regulation of defense response to virus
Any process that stops, prevents or reduces the rate or extent of antiviral mechanisms, thereby facilitating viral replication.
Identifier: GO:0050687
Synonyms: down regulation of antiviral response; down-regulation of antiviral response; downregulation of antiviral response; negative regulation of antiviral response
Parent terms: is a negative regulation of response to biotic stimulus; is a negative regulation of defense response; is a negative regulation of response to external stimulus; is a regulation of defense response to virus
Regulates: negatively regulates defense response to virus
Child terms with annotated genes: negative regulation of defense response to virus by host (3)
